# outer mucus layer (GO:0070703)

Organism: Homo sapiens
Source: miEAA, GO Annotations indirect mature

microRNAs (1):
hsa-miR-34c-5p
